Organism: Sus scrofa
Source: Gene Ontology annotations
Aspect: biological process
Evidence codes: IEA electronic annotation

Genes annotated directly (2):
- CAMK2A (calcium/calmodulin dependent protein kinase II alpha): involved in, IEA
- MGLL (monoglyceride lipase): involved in, IEA

GO term: regulation of endocannabinoid signaling pathway
Any process that modulates the frequency, rate or extent of endocannabinoid signaling pathway.
Identifier: GO:2000124
Synonyms: regulation of endocannabinoid signalling pathway
Parent terms: is a regulation of G protein-coupled receptor signaling pathway
Regulates: regulates endocannabinoid signaling pathway
